# LINC02161

Organism: Homo sapiens
Source: Enrichr library lncHUB lncRNA Co-Expression
Set type: genes whose expression correlates most with the named gene across public RNA-seq samples
Resource: https://amp.pharm.mssm.edu/lnchub/

Genes (100):
JAK3 FCRL2 IL16 HVCN1 LTBP2 THAP2 ARHGAP9 VASH2 GP1BA SCIMP TRIM52 FCRL3 TNFSF4 TNFRSF13C TNXB PTPRQ CD37 JDP2 FCRL5 PATL2 RGL1 DYNLT2 ABCA8 CCDC59 GDF5-AS1
ARPC5 CNR2 PAX5 METTL25 EEF1AKMT3 P2RY10 CD19 RIPOR2 ACAP1 PREX2 C17orf58 GDF5 CORO1A VEGFD CYTIP DDX51 ZFC3H1 MAP1LC3C ABCA9 ZBTB32 COL6A6 WDFY4 BTG3 FGD2 OR2M3
DYRK2 TERT ZC3H12D BLK CLEC17A CYTH1 LAMA2 GRAPL ADCY4 PTGIR PARP15 C12orf42 IL4R SMAP2 CLECL1 ARHGAP25 MS4A1 LIMD2 NOC4L CLEC2D SLAMF6 ABCA10 RASAL3 ARHGEF1 CD53
ZNF266 GTSF1L CCR7 APOBEC3D CD48 OR2A4 GRK5 HLA-DOB TMC8 SP140 OR52N4 FCMR FCRL1 BTLA FCER2 CD72 PLXDC1 THBS4 ZNF831 FSTL1 MEOX1 EBI3 TCF21 PTPN6 MAP4K1
